Organism: Mus musculus
Source: Mouse Genome Informatics, Mammalian Phenotype annotations of single-gene genotypes

Genes whose perturbation gives this phenotype (3):
- Mc1r (melanocortin 1 receptor): Mc1r<e>/Mc1r<e> PMID:16988713
- Bace2 (beta-site APP-cleaving enzyme 2): Bace2<tm1Bdes>/Bace2<tm1Bdes> PMID:23754390
- Bloc1s4 (biogenesis of lysosomal organelles complex-1, subunit 4, cappuccino): Bloc1s4<cno>/Bloc1s4<cno> PMID:11110696

Further genes annotated to more specific terms (3):
a Rab38 Tyr

Phenotype: abnormal melanogenesis
anomaly in the biosynthetic pathway of melanin formation in cells
Identifier: MP:0005077
Parent terms: is a pigmentation phenotype
Child terms with annotated genes: abnormal hair follicle melanogenesis (4)
